# mediator complex binding

Organism: Canis lupus familiaris
Source: Gene Ontology annotations
Aspect: molecular function
Evidence codes: IEA electronic annotation

Binding to a mediator complex. The mediator complex is a protein complex that interacts with the carboxy-terminal domain of the largest subunit of RNA polymerase II and plays an active role in transducing the signal from a transcription factor to the transcriptional machinery. The Saccharomyces complex contains several identifiable subcomplexes: a head domain comprising Srb2, -4, and -5, Med6, -8, and -11, and Rox3 proteins; a middle domain comprising Med1, -4, and -7, Nut1 and -2, Cse2, Rgr1, Soh1, and Srb7 proteins; a tail consisting of Gal11p, Med2p, Pgd1p, and Sin4p; and a regulatory subcomplex comprising Ssn2, -3, and -8, and Srb8 proteins. Metazoan mediator complexes have similar modular structures and include homologs of yeast Srb and Med proteins.

Genes annotated directly: enables, IEA (5):
ELK1, GLI3, NIPBL, SMC1A, SMC3

Identifier: GO:0036033
Parent terms: is a protein-containing complex binding
